positive regulation of release of cytochrome c from mitochondria
Danio rerio, Gene Ontology annotations

Any process that increases the rate, frequency or extent of release of cytochrome c from mitochondria, the process in which cytochrome c is enabled to move from the mitochondrial intermembrane space into the cytosol, which is an early step in apoptosis and leads to caspase activation.

Identifier: GO:0090200
Parent terms: is a positive regulation of organelle organization; is a regulation of release of cytochrome c from mitochondria
Regulates: positively regulates release of cytochrome c from mitochondria
Aspect: biological process
Evidence codes: IBA biological aspect of ancestor

Genes annotated directly (2):
- fam162a (family with sequence similarity 162 member A): involved in, IBA
- mllt11 (MLLT11 transcription factor 7 cofactor): involved in, IBA
